Organism: Homo sapiens
Source: miEAA, NPInter mature

microRNAs (4):
hsa-miR-92a-2-5p hsa-miR-602 hsa-miR-608 hsa-miR-615-3p

microRNA set: SCAND1
